# striatonigral degeneration

Organism: Saccharomyces cerevisiae S288C
Source: Alliance of Genome Resources disease annotations
Evidence codes: IEA electronic annotation; IMP mutant phenotype; ISS sequence or structural similarity

A sporadic neurodegenerative disease with onset in middle-age characterized clinically by Parkinsonian features (e.g., MUSCLE RIGIDITY; HYPOKINESIA; stooped posture) and HYPOTENSION. This condition is considered a clinical variant of MULTIPLE SYSTEM ATROPHY. Pathologic features include a prominent loss of neurons in the zona compacta of the SUBSTANTIA NIGRA and PUTAMEN. (From Adams et al., Principles of Neurology, 6th ed, p1075-6)

Associated genes (2):
- NSP1 (FG-nucleoporin NSP1): implicated via orthology, IEA based on NUP62 (Hsa)
- VAC14 (Vac14p): implicated, IMP PMID:40305106; ISS based on VAC14 (Hsa) PMID:40305106 | implicated via orthology, IEA based on VAC14 (Hsa)

Identifier: DOID:4751
Synonyms: striatonigral atrophies; striatonigral atrophy; striatonigral degenerations
Parent terms: is a multiple system atrophy
